Organism: Rattus norvegicus
Source: miEAA, GO Annotations indirect mature

microRNAs (1):
rno-miR-290

microRNA set: cortical microtubule cytoskeleton (GO:0030981)
